microRNA set: terminal button organization (GO:0072553)
Species: Mus musculus
Database: miEAA, GO Annotations indirect mature

microRNAs (7):
mmu-miR-30e-5p, mmu-miR-324-3p, mmu-miR-1192, mmu-miR-340-5p, mmu-miR-495-3p, mmu-miR-7b-5p, mmu-miR-466l-3p
